# mitochondrial metabolism disease

Organism: Rattus norvegicus
Source: Rat Genome Database disease ontology annotations
Evidence codes: ISO sequence orthology; ISS sequence or structural similarity

An inherited metabolic disorder that involves mitochondrial metabolism dysfunction.

Genes annotated directly (78):
- Aars2 (alanyl-tRNA synthetase 2, mitochondrial): ISO from ClinVar PMID:21549344
- Abcb7 (ATP binding cassette subfamily B member 7): ISO from ClinVar PMID:25741868
- Aco2 (aconitase 2): ISO from ClinVar PMID:25741868
- Agk (acylglycerol kinase): ISO from ClinVar PMID:25741868
- C1qbp (complement C1q binding protein): ISO from ClinVar PMID:25741868
- Cadm1 (cell adhesion molecule 1): ISO from CTD PMID:30673822
- Camk2a (calcium/calmodulin-dependent protein kinase II alpha): ISO from CTD PMID:30673822
- Casp8 (caspase 8): ISO from CTD PMID:30673822
- Coq2 (coenzyme Q2, polyprenyltransferase): ISO from ClinVar PMID:25741868
- Coq8a (coenzyme Q8A): ISO from ClinVar PMID:25741868
- Coq8b (coenzyme Q8B): ISO from ClinVar PMID:25741868
- Cox20 (cytochrome c oxidase assembly factor COX20): ISO from ClinVar PMID:25741868
- Cox4i1 (cytochrome c oxidase subunit 4i1): ISO from ClinVar PMID:25741868
- Dars2 (aspartyl-tRNA synthetase 2 (mitochondrial)): ISO from ClinVar PMID:23216004
- Dguok (deoxyguanosine kinase): ISO from ClinVar PMID:25741868 | susceptibility, ISO PMID:11687800
- Ears2 (glutamyl-tRNA synthetase 2, mitochondrial): ISO from ClinVar PMID:25741868
- Echs1 (enoyl-CoA hydratase, short chain 1): ISO from ClinVar PMID:25741868
- Eif2b3 (eukaryotic translation initiation factor 2B subunit gamma): ISO from ClinVar PMID:25741868
- Esr1 (estrogen receptor 1): ISO from CTD PMID:30673822
- Fanci (FA complementation group I): ISO from ClinVar PMID:15477547
- Foxred1 (FAD-dependent oxidoreductase domain containing 1): ISO from ClinVar; ISO from CTD PMID:20818383
- Gfer (growth factor, augmenter of liver regeneration): ISO from ClinVar PMID:25741868
- Gstp1 (glutathione S-transferase pi 1): ISO from CTD PMID:30673822
- Hadhb (hydroxyacyl-CoA dehydrogenase trifunctional multienzyme complex subunit beta): ISO PMID:8651282
- Hmgcs2 (3-hydroxy-3-methylglutaryl-CoA synthase 2): ISO from ClinVar PMID:25741868
- Idh2 (isocitrate dehydrogenase (NADP(+)) 2): ISO from ClinVar PMID:25741868
- Kif1a (kinesin family member 1A): ISO from ClinVar PMID:25741868
- Map1lc3b (microtubule-associated protein 1 light chain 3 beta): ISO from CTD PMID:30673822
- Mccc2 (methylcrotonyl-CoA carboxylase subunit 2): ISO PMID:11170888
- Mecr (mitochondrial trans-2-enoyl-CoA reductase): ISO from ClinVar PMID:17576681
- Mgme1 (mitochondrial genome maintenance exonuclease 1): ISO from CTD PMID:23313956
- Mpv17 (mitochondrial inner membrane protein MPV17): ISO from CTD PMID:18818194
- Mrpl39 (mitochondrial ribosomal protein L39): ISO from ClinVar PMID:25741868
- Mrps22 (mitochondrial ribosomal protein S22): ISO from ClinVar PMID:25741868
- mt-Atp6 (ATP synthase 6, mitochondrial): ISO from ClinVar PMID:10590437; ISO from ClinVar PMID:11198506
- mt-Co2 (cytochrome c oxidase II, mitochondrial): ISO from ClinVar PMID:14733964
- mt-Co3 (cytochrome c oxidase III, mitochondrial): ISO from ClinVar PMID:11063732
- mt-Cytb (cytochrome b, mitochondrial): ISO from ClinVar; ISO from ClinVar PMID:10502593
- mt-Nd1 (NADH dehydrogenase 1, mitochondrial): ISO from ClinVar PMID:10976107
- mt-Nd3 (NADH dehydrogenase 3, mitochondrial): ISO from ClinVar PMID:11456298
- mt-Nd4 (NADH dehydrogenase 4, mitochondrial): ISO from ClinVar PMID:14581685
- mt-Nd5 (NADH dehydrogenase 5, mitochondrial): ISO from ClinVar PMID:10589546; ISO from ClinVar PMID:11102991
- mt-Nd6 (NADH dehydrogenase 6, mitochondrial): ISO from ClinVar PMID:25741868
- Mybpc3 (myosin binding protein C3): ISO from ClinVar PMID:12788380
- Ndufa6 (NADH:ubiquinone oxidoreductase subunit A6): ISO from ClinVar PMID:30245030
- Ndufaf6 (NADH:ubiquinone oxidoreductase complex assembly factor 6): ISO from ClinVar PMID:25741868
- Ndufaf8 (NADH:ubiquinone oxidoreductase complex assembly factor 8): ISO from ClinVar PMID:25741868
- Ndufb7 (NADH:ubiquinone oxidoreductase subunit B7): ISO from ClinVar PMID:25741868
- Ndufs1 (NADH:ubiquinone oxidoreductase core subunit S1): ISO from ClinVar PMID:25741868
- Ndufs4 (NADH:ubiquinone oxidoreductase subunit S4): ISO from ClinVar PMID:10944442
- Nol3 (nucleolar protein 3): ISO from CTD PMID:19139834
- Nos2 (nitric oxide synthase 2): ISO from CTD PMID:16157314
- Nubpl (NUBP iron-sulfur cluster assembly factor, mitochondrial): ISO from CTD PMID:20818383
- Opa1 (OPA1, mitochondrial dynamin like GTPase): ISO from ClinVar PMID:17722006
- Oxa1l (OXA1L mitochondrial inner membrane insertase): ISO from ClinVar PMID:30201738
- Pdhx (pyruvate dehydrogenase complex, component X): ISO from ClinVar PMID:25741868
- Pla2g6 (phospholipase A2 group VI): ISO from ClinVar PMID:18414213
- Polg (DNA polymerase gamma, catalytic subunit): ISO from ClinVar PMID:11431686; ISO from CTD PMID:18716558
- Pus1 (pseudouridine synthase 1): ISO from ClinVar PMID:25741868
- Rmnd1 (required for meiotic nuclear division 1 homolog): ISO from ClinVar PMID:24033266
- Sco1 (synthesis of cytochrome C oxidase 1): ISO from CTD PMID:17182746
- Slc25a4 (solute carrier family 25 member 4): ISO PMID:10220377; ISO from ClinVar PMID:25741868
- Slc52a2 (solute carrier family 52 member 2): ISO from ClinVar PMID:22864630
- Sod2 (superoxide dismutase 2): ISO from CTD PMID:9917329
- Surf1 (SURF1, cytochrome c oxidase assembly factor): ISO from ClinVar PMID:10443880
- Syt1 (synaptotagmin 1): ISO from ClinVar PMID:15456828
- Tk2 (thymidine kinase 2): ISO from ClinVar PMID:12493767
- Tmem126b (transmembrane protein 126B): ISO from ClinVar PMID:25741868
- Tmem70 (transmembrane protein 70): ISO from ClinVar PMID:17576681
- Tp53 (tumor protein p53): ISO from CTD PMID:30673822
- Trit1 (tRNA isopentenyltransferase 1): ISO from ClinVar PMID:25741868
- Ttc19 (tetratricopeptide repeat domain 19): ISO from ClinVar PMID:25741868
- Tufm (Tu translation elongation factor, mitochondrial): ISO from ClinVar PMID:25741868
- Twnk (twinkle mtDNA helicase): ISO from ClinVar PMID:11431692
- Uqcrfs1 (ubiquinol-cytochrome c reductase, Rieske iron-sulfur polypeptide 1): ISS from MouseDO
- Vars2 (valyl-tRNA synthetase 2, mitochondrial): ISO from ClinVar PMID:25741868
- Wars2 (tryptophanyl tRNA synthetase 2 (mitochondrial)): ISO from ClinVar PMID:25741868
- Yars2 (tyrosyl-tRNA synthetase 2): ISO from ClinVar PMID:28812649

Genes annotated directly: ISO from ClinVar (11):
- Dnm1l (dynamin 1-like)
- mt-Nd4l (NADH dehdrogenase 4L, mitochondrial)
- Nars2 (asparaginyl-tRNA synthetase 2, mitochondrial)
- Ndufs7 (NADH:ubiquinone oxidoreductase core subunit S7)
- mt-Co1 (cytochrome c oxidase I, mitochondrial)
- Hibch (3-hydroxyisobutyryl-CoA hydrolase)
- Atp5f1a (ATP synthase F1 subunit alpha)
- Sec23b (SEC23 B, COPII component)
- mt-Nd2 (NADH dehydrogenase 2, mitochondrial)
- Phkb (phosphorylase kinase regulatory subunit beta)
- Atg12 (autophagy related 12)

Further genes annotated to more specific terms (263):
Rrm2b, Rdh12, Fbn2, Slc25a12, Ppargc1a, Coq4, Pck2, Ncaph2, Cox6a2, Sod1, Apoa4, Gatc, Il6, Coq6, Ndufc2, Sdhd, Crls1, Coq9, Iars2, Timm50, Ndufaf3, Mrm2, Rpe65, Prorp, Mrpl44,
Pms2, Adck2, Fastkd2, Fdx2, Bcs1l, Ppm1b, Serpina1, Tcirg1, Ndufb10, Pdp1, Mrps23, Ndufaf1, Acadl, Taco1, Cox14, Aqp4, Ndufs3, Pdhb, Etfb, Rrm1, Abca2, Lrpprc, Mto1, Slc25a21, Tymp,
Cox10, Etfa, Uqcrq, Msh6, Ndufs2, Acad9, Mpc1, Mrps28, Fars2, Cox11, Kgd4, Atp5f1d, Coa8, Fbxl4, Mipep, Dld, Pnpt1, Lyrm7, Ryr1, Madd, Mrpl3, Suclg1, Mrps25, Uqcrb, Cars2,
Atp6v0a4, Ercc8, Mrps14, Nfs1, Prickle2, Tpk1, Msto1, Rnaseh1, Ikzf5, Ndufv1, Lipt2, Sdhb, Nrap, Dlat, Mrps2, Ethe1, Coq5, Ndufb9, Mtfmt, Sucla2, Polg2, Slc19a3, Lrat, Slc25a10, Rpgrip1,
Pet117, Atp2b2, Isca2, Dna2, Cep290, Bola3, Pdha1, Gfm1, Fxn, Trmt5, Zmym2, Ndufa9, Gatb, Ptcd3, Ptpmt1, Ndufs6, Atp5mk, Ndufb11, Gatad2b, Ndufaf4, Aptx, Pdss1, Col6a3, Atp5f1e, Mrpl12,
Tgfbr2, Gfm2, Shmt2, Camkmt, Chchd10, Rp1, Slc25a26, Uqcrc2, Tsfm, Ndufa2, Atpaf2, Sdha, Pex6, Ndufa12, Nfu1, Sardh, Sdhaf1, Tamm41, Samhd1, Tsc2, Cox15, Micos13, Nsun3, Pyroxd2, Top3a,
Slc25a3, Sdhc, Lyrm4, Elac2, Coxfa4, Gtpbp3, Mrps7, Prkn, Lars2, Etfdh, Atp5f1b, Coa5, Cox16, Ciao1, Robo3, Ndufa11, Slirp, Ndufa13, Coa3, Isca1, Abca3, Thap1, Ndufv2, Cps1, Mief2,
Tars2, Cftr, Mff, Slc3a1, Coa6, Acadvl, Cox5a, Parl, Osbpl7, Lipt1, Pet100, Coq7, Kiaa0586, Polr3a, Prepl, Bap1, Eya1, Rcbtb2, Mrps34, Hspd1, Prickle3, Pmpcb, Atp5po, Pnpla8, Cpt2,
Dnajc30, Cox6b1, Flad1, Ndufaf2, Gcsh, C9h2orf69, Trmt10c, Agtr1a, Pc, Guk1, mt-Atp8, Vdac1, Cisd2, Vps13d, E4f1, Il1a, Trmu, Ndufs8, Cox18, Timmdc1, Il1b, Wfs1, Mtrfr, Tnf, Cc2d2a,
Tkfc, Mars2, Ndufb3, Mfn2, Txn2, Arid1b, Ndufb8, Podxl, Mrps16, Timm8a1, Ephx1, Sfxn4, Iba57, Dcc, Uqcc3, Ndufaf5, Th, Qrsl1, Cplane1, Ndufa10, Suclg2, Cox8a, Serac1, Pdss2, Polrmt,
Uqcc2, Ndufa1, Cyc1, Fmc1, Lig3, Timm22, Ppa2, Mrpl49, Fdxr, Tefm, Aifm1, Tfam, Htra2

Identifier: DOID:700
Synonyms: Mitochondrial Disease; mitochondrial diseases; Mitochondrial Disorder; Mitochondrial Disorders; Mitochondrial Electron Transport Chain Deficiencies; Mitochondrial Respiratory Chain Deficiencies
Parent terms: is a inherited metabolic disorder
Child terms with annotated genes: Bjornstad syndrome (1); coenzyme Q10 deficiency disease (12); deafness-dystonia-optic neuronopathy syndrome (2); Pearson syndrome (1); combined oxidative phosphorylation deficiency (61); multiple acyl-CoA dehydrogenase deficiency (8); mitochondrial complex I deficiency (55); mitochondrial complex II deficiency (4); ethylmalonic encephalopathy (1); hypomyelinating leukodystrophy 4 (2); hypotonia-cystinuria syndrome (4); mitochondrial DNA depletion syndrome (29); multiple mitochondrial dysfunctions syndrome (11); neurodevelopmental disorder with cardiomyopathy, spasticity, and brain abnormalities (1); neonatal severe encephalopathy with lactic acidosis and brain abnormalities (1); neurodevelopmental disorder with ataxia and brain abnormalities (1); mitochondrial Parkinson's disease (4); very long chain acyl-CoA dehydrogenase deficiency (2); developmental and epileptic encephalopathy 39 (1); mitochondrial pyruvate carrier deficiency (1); HMG-CoA synthase 2 deficiency (1); Wolfram syndrome 2 (1); mitochondrial complex III deficiency (12); mitochondrial complex V (ATP synthase) deficiency (10); sensory ataxic neuropathy, dysarthria, and ophthalmoparesis (5); optic atrophy 1 (2); GRACILE syndrome (1); sarcosinemia (1); Friedreich ataxia (3); pyruvate decarboxylase deficiency (8); pyruvate carboxylase deficiency disease (2); cytochrome-c oxidase deficiency disease (81); Leber hereditary optic neuropathy (29); HYPERMETABOLISM DUE TO UNCOUPLED MITOCHONDRIAL OXIDATIVE PHOSPHORYLATION 2 (1); Deoxyguanosine Kinase Deficiency (3); Mitochondrial Cardiomyopathy (4); Carnitine Palmitoyltransferase II Deficiency, Lethal Neonatal (1); Childhood Myocerebrohepatopathy Spectrum (1); Cowden-Like Syndrome (1); Mitochondrial Cytopathy (76); Mitochondrial Phosphate Carrier Deficiency (1); Spinocerebellar Ataxia with Epilepsy (1); Succinate-Coa Ligase Deficiency (2); Late-Onset Carnitine Palmitoyltransferase II Deficiency (1); Leukoencephalopathy with Brainstem and Spinal Cord Involvement and Lactate Elevation (1); Encephalopathy due to Defective Mitochondrial and Peroxisomal Fission (3); carbamoyl phosphate synthetase I deficiency disease (2)
